Organism: Homo sapiens
Source: Harmonizome dataset HMDB Metabolites of Enzymes
Set type: metabolite
Association: protein-metabolite associations by manual literature curation
Measurement: association by literature curation

Genes (34):
LIPA, APOE, MOGAT3, PNLIPRP1, PNPLA4, PNLIPRP2, CD36, SLC27A1, PNPLA3, CPT2, CES1, DGAT2, LIPE, MGLL, LIPF, APOB, CPT1B, LPL, APOA5, MOGAT1, CETP, APOC3, APOA4, LIPG, PNLIP,
PLB1, DGAT1, CEL, APOA1, LIPC, MOGAT2, CPT1A, MTTP, P4HB

Set: TG(22:5(4Z,7Z,10Z,13Z,16Z)/22:4(7Z,10Z,13Z,16Z)/22:5(4Z,7Z,10Z,13Z,16Z))
Link: http://www.hmdb.ca/metabolites/HMDB55077
